# nuclear lumen (GO:0031981)

Organism: Caenorhabditis elegans
Source: WormEnrichr library GO Cellular Component AutoRIF Predicted zscore
Set type: genes predicted for the term from their co-expression with genes already linked to it

Genes (200):
aat-3, acy-1, aex-3, afd-1, agr-1, ajm-1, alg-1, apa-2, apl-1, asd-2, atf-2, atgp-1, attf-4, B0198.3, bam-2, bicd-1, bug-1, C06B8.7, C08G9.2, C11E4.6, C35E7.4, cbp-1, cdh-1, cdh-9, ced-11,
ceh-20, cfi-1, chd-3, chd-7, che-3, chts-1, clc-8, clec-78, col-76, crb-1, cutl-28, D2005.6, daf-19, daf-3, ddr-1, ddr-2, deb-1, dep-1, dex-1, dgn-1, din-1, dip-2, dlg-1, dpy-21, dsh-1,
dys-1, ebax-1, egl-19, egl-30, egl-44, egl-46, ephx-1, eri-12, exc-7, F10G8.8, F11D5.1, F14B4.1, F14B8.5, F20C5.6, F25F8.1, F26F12.3, F33G12.6, F42C5.9, F43B10.1, F46H5.4, F47G4.4, F53B3.3, F53B3.5, F54C8.6, F57A8.1,
fhod-1, fln-2, fmi-1, fmil-1, frm-2, frm-3, frm-5.1, frm-7, ftt-2, gei-8, gid-2, gldi-9, gogo-1, grdn-1, hbl-1, hlb-1, hlh-30, hum-4, ifa-3, igcm-1, jac-1, jmjd-3.1, jph-1, K09F5.6, klc-2,
ldb-1, let-526, lgl-1, lin-17, lin-59, lrch-1, lrk-1, lron-11, lrp-2, ltd-1, madd-2, magi-1, mig-10, mig-15, mig-38, mig-6, miz-1, myrf-2, nab-1, ncam-1, ncx-3, nhr-3, nlr-1, nsy-1, osg-1,
plx-2, ptp-1, ptp-3, ptr-25, ptrn-1, R03H10.2, rga-2, rga-9, rgl-1, rhgf-2, rig-1, rig-3, rpm-1, rrc-1, rsf-1, sax-3, scd-1, sdn-1, set-19, shn-1, slo-1, sma-1, sma-9, sor-1, spc-1,
spv-1, sup-12, sup-37, syd-1, syd-2, syd-9, syg-1, syg-2, T14B1.1, T28D6.4, tag-278, ten-1, tln-1, tmc-2, toca-1, toe-4, tsp-17, ttbk-7, ttx-1, ttyh-1, twk-11, uig-1, unc-112, unc-115, unc-33,
unc-44, unc-5, unc-6, unc-68, unc-70, unc-73, unc-82, unc-83, vab-10, vab-3, W03G11.4, W06H8.6, wdfy-3, wdr-62, Y39G10AR.11, Y43F8C.3, Y64G10A.7, Y67D8C.9, Y75B8A.6, Y97E10AR.1, zag-1, zfh-2, zfp-1, ZK287.1, zoo-1
